Organism: Caenorhabditis elegans
Source: WormEnrichr library GO Biological Process AutoRIF Predicted zscore
Set type: genes predicted for the term from their co-expression with genes already linked to it

Genes (200):
haf-4, mxt-1, gly-6, F32B5.7, egl-19, unc-83, pat-2, F44B9.2, gei-1, tyr-6, C05C8.7, nhl-1, T27A10.6, cdh-10, K03B8.6, egl-8, F45D3.2, aagr-4, meic-1, ifd-1, unc-52, fdgt-1, dlk-1, T03D8.6, egl-15,
F21C10.7, myrf-1, T21B6.3, nhr-41, rig-6, nep-2, F43B10.1, nrfl-1, pes-7, R07E3.1, T23F2.2, unc-14, lev-11, vha-20, D2092.4, wdr-62, inx-5, kin-29, H11E01.3, mua-6, bam-2, C14H10.3, ptr-1, bre-1, ptr-14,
soc-2, cpna-1, C14A4.12, cyp-42A1, ifp-1, sdha-1, dyc-1, sups-1, T13H5.1, plc-1, T28D6.4, B0198.3, unc-53, cor-1, T04B8.5, ctsa-2, F07A11.4, nep-21, maph-1.1, W05F2.4, jph-1, C34C12.6, dre-1, pan-1, tpa-1,
gyg-1, haf-9, dpf-1, rrc-1, egl-44, K02G10.5, nep-22, kin-1, Y57G11C.31, abts-3, glt-1, lim-9, mans-2, F09B12.3, Y73E7A.8, F13D11.4, dhcr-24, hum-4, vha-11, F14B8.5, nhx-9, kin-2, ZC190.4, exc-5, gas-1,
blmp-1, F53B3.6, dsc-4, ceh-18, acn-1, pde-4, C34F6.10, lev-10, vha-5, F46G11.2, fut-8, C18D11.1, mboa-1, ptr-11, eef-1A.2, pqn-35, ucr-2.2, zyx-1, eff-1, oac-46, ZC247.2, F23F1.4, got-1.2, exc-7, dec-7,
frm-3, mup-2, unc-82, gldi-9, set-18, saeg-1, bar-1, sorb-1, C23H3.2, kvs-5, mct-4, itx-1, C01B10.11, F44E2.4, vha-12, nkb-3, H42K12.3, F23H12.5, vab-19, tmem-24, Y43F4A.1, mca-2, mlt-9, Y45F10B.13, eps-8,
dnbp-1, cdh-12, unc-43, pat-12, slo-1, bli-3, dep-1, twk-8, prmn-1, fbxl-4, F47G3.1, rhgf-1, F13D2.1, tsp-14, best-14, acy-3, alh-3, mrp-1, ncx-1, atgp-1, ptc-3, gon-1, slo-2, K09A9.6, inx-13,
grh-1, lin-18, T10H10.2, subs-4, mua-3, unc-36, ncx-2, klp-4, let-805, tns-1, F35H10.10, fig-1, mlc-1, lipl-6, ptp-1, mlt-8, tax-6, deb-1, ifb-1, rml-4, kcc-2, F36G3.1, alp-1, Y54F10AM.8, hum-6

Gene set: extracellular matrix organization (GO:0030198)
